HDAC2 (histone deacetylase 2) (part 3 of 10)
Homo sapiens, GTRD 20.06

Method: at least one ChIP-seq meta-cluster of the factor in the promoter, -1000 to +100 bp from the transcription start site

Bound genes, continued:
AC107241.1, ENSG00000250115, PIGM, RCN2, CDH4-AS2, SNORA70G, DCAF8, RN7SKP91, ENSG00000261054, ENPP7P7, ENSG00000248641, EIF4B, ENSG00000224614, PLPPR3, RTRAF, AL590714.1, ENSG00000243044, BCAR1, ENSG00000279077, HS3ST4, SOSTDC1, GPATCH11, NEURL4, NDP-AS1, DDX39B,
PAQR8, DHTKD1, AL161421.1, DTWD2, KCTD18, KLHL20, ZNF341-AS1, AGTRAP, LGI1, ENSG00000256056, ENSG00000279625, MRPS12, SCARNA17, AKAP17A, AC091887.1, MIR550A2, SLC2A5, RTL5, ZNF12, LINC02572, ENSG00000244490, AL512625.2, SEC11A, EEPD1, ENSG00000258764,
ENSG00000243993, DEFB134, LRPAP1, ACOT1, MAF1, LINC02286, TYW1B, ARL1, MIR548AL, ENSG00000235532, LRP6, FOXQ1, BLCAP, KEAP1, TTPAL, TRPC1, STAT6, APMAP, NSUN5, AC110285.5, SLC17A9, WASHC2FP, RASL11B, ENSG00000227607, SRSF2,
DNAH3, ENSG00000254699, ENSG00000255159, LOC100289230, TFF1, MSRA, PKP1, CHCHD7, CCDC80, LOC100420879, ENSG00000256950, RPL7AP13, CDH13, AMPD3, NXPE3, CCDC28A, GLRX3P1, RN7SL297P, PAX5, FLJ16779, RPS25, SIGLEC14, ASIC3, OSBP2, CCDC30,
LINC02096, RAB17, WBP2, ACSM5, ENSG00000249216, KCNS3, TNFRSF1A, LIMCH1, GTF2H4, LAMTOR5-AS1, MIR4731, ENSG00000232022, ESCO2, ENSG00000271040, GOLGA8B, ENSG00000271335, TEN1, ENSG00000206120, CDYL-AS1, RCBTB1, ENSG00000280057, G3BP1P1, LINC03008, AP001266.2, EFNA5,
COMTD1, AC023034.2, CYB5A, METTL5P4, CNTRL, RNA5SP368, RBAK-RBAKDN, LOC100130357, MIDN, ARAP1, ARHGEF18, NOX5, DNAJC5B, RNA5SP463, ZNF138, SLC71A1, ZNF518A, CYP7B1, AP4B1-AS1, GSTM3P1, RTP4, PDXK, LRP4, DMTN, TMEM120B,
TMEM179, OFD1, AL451085.1, SLFN12L, LINC02872, LOC105375635, RDM1P2, BTBD16, AVPI1, FBXW9, AC107982.2, NRIP3, ETV5, TMEM45B, ENSG00000272994, HSPE1-MOB4, AKAP12, NUP160, ILRUN, KREMEN1, OTUD7B, ANO2, ENSG00000272384, ENSG00000271284, AC079447.1,
ENSG00000260395, MIR4710, CCAR1, EME1, CNOT6L, CAPN13, AL591212.1, CNOT10, CDH15, POLR2J4, AL158071.4, RBKS, NDST1, DTD1, PLAGL1, AKNA, LGALS14, DRC12, PPARG, ZIM2-AS1, SPPL2A, MAPK6, HMGB2, KCNG3, LTBP4,
MYO15A, SPTBN5, STARD3, POGZ, CD46, AK5, AC010319.5, LOC124905092, LINC02652, DDA1, ENSG00000230703, ENSG00000264066, SLC39A8, ENSG00000205794, OTOP2, COX16, PLB1, H2AC10P, MAGED2, SPHK1, AC011243.1, DNTTIP1, RGS19, SYNGR1, CR1,
AC124798.1, YBX1P7, ENSG00000267661, RTP5, MRPS9, UPF1, LOC117779438, DGAT2, MIR549A, SMAD2, KYNU, PHF5A, MEIS3, PKN2-AS1, LINC01117, TXNDC12, PRUNE1, CYB561D2, ZNF780B, PTGIR, ENSG00000261242, NCCRP1, GORAB-AS1, MAP2, ANKRD13C,
ENSG00000259700, PRPF40B, DYNC1H1, CSE1L-DT, TIAF1, LINC00710, RNU6-79P, EIF4A3, EPN1, AC243571.2, RNU6-883P, CCDC77, RN7SKP160, ENSG00000251439, RPL7A, PHAF1, MTND1P32, ZNF709, ENSG00000235522, PTEN, AC084864.1, CMTR1, ENSG00000228161, AMY2B, PABPC1,
PTMS, GALNT2, ZNF343, LINC00309, ENSG00000258777, LOC100420514, ENSG00000243007, KTN1, TAP2, AC026785.3, SSR4P1, AL160286.3, SOCS2, ZNF441, AC005229.4, DENND11, THNSL2, FBXO39, ZNF568, MIR4505, TBCA, CCDC74BP1, DMGDH, VSTM2A, ENSG00000264575,
ENSG00000226243, UQCRH, AL160408.2, KLHL22, ALDH3B1, STAT1, ENSG00000260430, AL023881.1, ENSG00000264150, PICK1, MXD1, BAG4, MRPL32, ENSG00000248444, AVPR2, LOC105375743, CCT6B, LOC107987282, ZNF516-DT, RN7SL116P, WNT10A, CMTM6, AC100810.3, CEP20, RPS11,
CFAP97D1, LOC124903098, ENSG00000227838, GALNTL5, VDAC2, FOXD3-AS1, AL162151.1, TPBG, ENSG00000225014, ENSG00000232445, TOX4, AC110760.1, RFC4, CFAP99, CADM4, AC134772.1, VILL, SCRN2, ZMYM1, PPP1CC, ENSG00000228350, CCNK, ARHGAP29, TRIM54, UBE2H,
BARX1-DT, CCS, ENSG00000254892, TMEM179B, SAMD3, TAF9B, OARD1, SLC51B, TMEM132E-DT, CREB3L2, VIPAS39, SNORA17A, AP001107.3, LCOR, CD300LG, PABIR1, MIR3664, TRAPPC14, ZNF625, SYPL1P2, ENSG00000279878, LYAR, PLEKHA5, TWF2, FOXN2,
PPL, IGKJ2, ZNF530, RNU6-323P, C1D, MIR203A, MIR193BHG, OBI1, TNFAIP3, ENSG00000205215, TMEM39B, AL356309.1, YRDC, TM4SF19-AS1, IGSF23, SOCS7, MPC2, AC008056.1, ENSG00000280014, UBALD1, LANCL3, CFAP97D2, OCIAD1, DAB1, ENSG00000230353,
GRB7, ENSG00000197670, RPL21P2, ENSG00000249240, TMEM26-AS1, KRT16P6, ZNF75A, TIMM8A, DEFB124, MAP2K2, YIF1B, AC100778.2, ENSG00000259132, NLRP6, BTN3A3, AP000721.2, CXCL5, LRRFIP1, SLC25A34, TFCP2, NRG2, AICDA, NUBP2, LINC03007, CELA2A,
ABHD1, AAMDC, REEP6, TMED7, LRRC49, PISRT1, MT-TW, ENSG00000283618, MIR378D2HG, DNAJC3-DT, CCDC137P2, IGFALS, BID, NINJ2-AS1, KLHL6, KLRK1, TRMT10C, ADPRHL1, SMIM35, ENSG00000243766, IGLV3-6, AL355300.1, CD72, AC130343.2, AC007314.1,
BYSL, CCDC13-AS2, SYNJ2BP-COX16, CBY2, APOO, SNORD3P1, IL20RA, ENSG00000279005, AC099066.1, AL355095.1, IZUMO4, OXTR, HAS1, MIR4733, TMEM213, SMCO4, AC090425.3, VCPKMT, SSTR2, AL022323.2, AC104564.4, ABHD10, RHPN1-AS1, ENSG00000222439, ADAT2,
RN7SL346P, RTL3, CCNG2, MTRF1, AL354824.1, LINC02733, SNRPD2, ENSG00000230515, ENAHP1, RHEX, EN2-DT, THUMPD3, ENSG00000234685, ENSG00000237517, STAP1, ENSG00000278933, RNA5SP55, AOC1, TRIM65, DPRXP4, TRIM34, SLC2A10, IRF2-DT, GRPEL1, ENSG00000237494,
HPS1, SCUBE2, LOC101927572, ZNF331, LOC101929227, ENSG00000267658, ATXN3, SNHG5, ENSG00000273272, OTUB2, WHSC1L2P, POM121, LOC100289091, NONO, HECA, IGLV1-47, ACVR2B, RNU6-283P, AC005972.1, MIR548H2, ENSG00000278928, ENSG00000273345, JAKMIP1-DT, RPL13AP27, ENSG00000258086,
AL355483.3, C10orf90, AF107885.2, GCNT3, ENSG00000272205, ENSG00000251670, COMMD3-BMI1, COA6, ENSG00000188365, HMGCS1, AC105105.3, TXN2, MRPL58, Z97192.1, KIRREL3, SRGAP3-AS2, ECSIT, SLC1A3, ENSG00000283577, RN7SL508P, ZNF205, SGCG, AC010267.1, TUBAP6, SPINT1-AS1,
ENSG00000267609, VAT1L, RNF2, BICD2, SDC2, ENSG00000260000, ENSG00000279340, FPR2, RPUSD3, AC078883.2, FIG4, TFAP4, LILRB3, TMEM161B, DDOST, VWC2L, LRRC69, LINC02083, CRACR2B, ENSG00000214297, AL133551.1, KCNK10, AC116025.2, PSMD8P1, LGMN,
AC016722.1, ENSG00000234695, MAPK7, AC034206.1, ENSG00000269243, RNU4ATAC18P, ENSG00000266288, NKX2-2, HIBADH, ENSG00000280104, LINC00173, EMC7, SP2, MAN1C1, NYNRIN, ZNF526, SLC52A3, CENPS, KRTAP17-1, ENSG00000279431, GDI1, AC002310.4, TPM4, NEURL2, RFC2,
DKK2-AS2, ZNF184, PFAS, AL157400.5, MTND4LP11, DMTF1, ZNF30, ENSG00000277511, PACRG-AS3, CHST14, PRDM2, ENSG00000250678, ENSG00000258620, CARD8-AS1, SLC22A4, RN7SL546P, VEGFB, FAM169A, KMT2A, SNU13, ENSG00000223734, BTG4, BCL2L14, JMJD1C-AS1, APOL1,
ENSG00000256589, APLNR, CYRIA, ENSG00000279068, ZFAND2A-DT, MIR5680, ENSG00000261423, ENSG00000214657, ZMYND8, HLA-F, DEGS2, HILPDA-AS1, FAM66C, ENSG00000260565, GNAL, EIF5A, HS2ST1, MIR4465, ATXN1, ENSG00000254483, SMARCAD1, ENSG00000250061, AC022196.1, AC091730.1, CDC5L,
FOXRED1, KCTD14, TMA7, AC093277.1, TMEM14B, HTRA1, LINC01366, ENSG00000213549, CALY, HAPLN4, AHR, ENSG00000267456, SOX8, TCF3, ENSG00000263219, ENSG00000233565, FBXO17, TESC, RNU6-899P, NLGN1, TMEM178B, AC134349.1, AC025165.4, ENSG00000254240, PACRGL,
SAXO4, MPHOSPH8, PTBP1, ENSG00000230641, MUL1, ATP8B3, RPS6P1, FITM2, RPL35P6, PRKAR2A, NEAT1, EHMT2, ENSG00000251032, AL136304.1, AL449266.1, ENSG00000276538, ATR, ENSG00000231909, LRRK1, PHLPP2, GP2, AC124861.1, BBOF1, MNX1, KATNBL1,
SMARCD3, ABCC10, LOC107986277, LINC02097, ENSG00000279660, GYS1, PIK3R2, SNORD54, PODXL2, DGCR5-1, AC008763.1, SALL1, MIR4309, KRTCAP2, LHPP, ENSG00000251516, MTSS2, MYORG, NEK6, TRAPPC1, HS3ST3A1, LINC01132, ATP6V1G1, AL807752.2, RNA5SP158,
RPL17-C18orf32, KIF2A, ENSG00000279459, SERPINB7, BUD23, ENSG00000176222, SULF2, ENSG00000255966, NFIX, PYGB, ADGRL1, ENSG00000224467, UGGT2, BBS5, ABITRAM, KCNJ3, WDR45, LINC03015, CEND1, AL138767.1, ENSG00000235370, ENSG00000267322, SEC23B, FGF5, ENO1,
KPNA3, LAMA2, DHDH, ENSG00000230617, MT-TT, LRRC59, R3HDML-AS1, MIR378B, NR4A1, COX5B, MIR7849, FARS2, ENSG00000279691, CBLB, HEXIM2, LINC03016, CEP41, PSMG3, MYO18A, LOC101929538, ENSG00000234773, LINC01852, NDUFV2-AS1, DEPP1, AL162724.1,
GMPSP1, CEP63, ENSG00000223544, OSBP, IGLC5, MIR548AA2, TNFRSF13C, AL450263.1, ENSG00000271949, RBMS3, MTND1P9, TEP1, ABCC8, PPM1K, H4C13, NNT, AMIGO2, LAPTM4B, NOB1, PDCD6IPP2, AP000439.3, TAF2, MRPL20-AS1, ANAPC15P2, PSD,
TMEM38A, COX8A, TOPORS, ACSM4, TSGA10, LITAFD, CEP170, AC010336.3, LIMS1-AS1, ENSG00000233438, C16orf89, RASEF, GRHL3, MIR7853, PLCXD3, ZNF791, FOXH1, MAP7, ZNF439, PDZD8, HSPA1B, AIMP1, MIR4269, BRINP1, RNU6-625P,
ENSG00000203531, RPL29P34, BICDL2, ENDOV, FEZF1-AS1, CD200, RNU4-83P, ARMC12, HELZ, RN7SL498P, ENSG00000159216, AGPAT4, ENSG00000237585, ENSG00000258623, SNORD42A, RRP7BP, LGALS1, TCF7L1-IT1, SEC31B, KDM5A, ENSG00000226945, ENSG00000280406, ENSG00000237687, ATP6V1B1-AS1, ADAMTS17,
SMIM15, HIST1H3C, PTOV1-AS1, EDRF1-DT, CDC37L1-DT, SLC4A8-AS1, DDX41, GPATCH8, MIR4323, LRATD2, ENSG00000224403, H2BC26, RRBP1, GALNT6, RECQL5, PLCH2, PCID2, ENSG00000270714, RN7SL181P, VEPH1, AC117386.1, THSD4, COX4I1, KRT19, AC091564.2,
ENSG00000279066, EPHA8, RN7SL240P, KBTBD11, ZNF594, MIA, TMEM100, ENSG00000229947, PDX1, SPATA6L, AHCYL1, PRRC2A, NWD2, AC005962.1, MBTD1, TNFRSF19, THG1L, GTF2H3, ENSG00000257687, ENSG00000196096, AC008667.3, ZNF215, PPP1R2, PPP1R13B, NCBP2AS2,
SNORA48, S1PR1, ENSG00000271547, CPOX, LINC01260, ENSG00000223398, FKBP8, PPP1R18, AC005537.1, RNU6-494P, ENSG00000186493, H3P42, IPO7, IGLV3-9, SRA1, ENSG00000256826, CARS2, LINC01291, RN7SL296P, LINC02323, RBBP5, PCSK1, ALKBH4, CACNA1H, ENSG00000218027,
RPL5P24, PLEKHB2, GRIN2C, SOHLH2, SPAG6, ENSG00000253395, RFC1, ENSG00000235174, ZNF449, WDR35, ENSG00000223688, ATP9A, S100A10, OSBPL9, MRPL17, TEKT3, STAT2, PDK1, SNORA71E, RN7SKP73, ENSG00000279562, CDYL2, IER5, APOF, OSBPL11,
ASPHD2, ENSG00000256100, TMEM183AP6, DDX52, TMEM63A, LRRFIP2, AC084018.1, ATG12, ENSG00000234811, ATAD3B, COL4A3, TCHP, PRSS21, RPL27, RAB3GAP1, KIAA1191P2, UQCC5, UBE2J2, DMRT3, GLB1L2, KRTAP1-3, ETDC, TMEM200A, ENSG00000229666, ARL14EP,
GRIN3A, EVA1C, LOC124900637, MIR5708, MIR196A2, CYTIP, AC078846.1, TSPAN33, LINC00330, LNCTAM34A, RSPH10B, EFNA1, C10orf53, RANGAP1, TEX46, PDCD2L, MSMP, TMPRSS3, RO60, CSGALNACT1, SERTAD3-AS1, PARGP1, AL354811.1, CSNK1A1, BIVM,
FO393419.2, PKIA, BCL9L, AC068473.5, RPL3L, SLC25A44, ASCC2, SERTAD1, AC008655.2, GARIN5B, CORIN, ENSG00000260352, LINC01962, RNA5SP240, FHOD1, ENSG00000177337, EP300-AS1, GOLT1B, MIR181D, ATP5F1B, LSM4, TMPO, RPL32P3, OTUD5, CFAP97,
MED19, ENSG00000225857, MIR6718, RPL34P3, SLAIN2, PLEKHS1, IKZF4, ENSG00000230035, AL356299.2, ENSG00000253379, RNU6-545P, ENSG00000177738, MIR34AHG, BOC, ENSG00000234350, GNB1-DT, EDEM1, ENSG00000256646, KLF7, AL583839.1, RAB19, WFIKKN1, PLCXD2, SPPL3, C19orf85,
DNAH2, ENSG00000231715, AC011373.1, GBP5, ENSG00000253887, GDF11, TRAJ4, ZC3HC1, LOC388282, NAT8, COPB1, MAPK6-DT, TDRD12, PPIH, ARHGAP26, ENSG00000262420, AC144836.1, LINC01779, OGDHL, ENSG00000226964, IP6K2, ZNF185, AC005692.2, SRCAP-AS1, CHMP4C,
KRTAP3-1, DIAPH1-AS1, ENSG00000258446, ERMARD, NBDY, ENSG00000274823, ZNF326, PRSS23, ENSG00000228624, ANKRD36, FABP7, AC079174.1, TNFRSF12A, GAR1, AC138028.6, ENSG00000280024, ENSG00000279794, ENSG00000255236, MIR600HG, ATP10D, LYN, ARHGEF16, BMP8B, MYH7, TAF11,
NEIL3, GSTM3, TAMALIN, ST7-OT4, SNORD4B, WFDC12, ENSG00000267581, RACK1, MORN5, PPM1J, LOC107986837, SLC16A10, AP000941.1, FAM162A, ZBTB8A, LOC105376060, CHPT1, ENSG00000280226, AL359711.2, ZNF571-AS1, LTBP3, ADA2, ORMDL3, RPL34-DT, FXN,
ENSG00000230690, ACOT8, KLHL40, ATN1, TMSB4XP4, MAEA, PSMB2, CYP4F8, AC009065.7, OVOL1-AS1, AC108673.2, SRGAP2-AS1, APC, TSPAN3, GLS, AL355303.1, SF3B3, BCL2L2, PYCR1, ENSG00000280299, ENSG00000203497, PRMT5, ENSG00000279212, RALYL, LOC124900453,
LINC02242, HBAP1, SERPINB8, TUT1, PCDH10-DT, RUSC1-AS1, AC006450.2, ENSG00000215447, MED18, MIR601, NPY, ATP6V1G1P4, NKIRAS1, ENSG00000213866, ENSG00000226986, C2orf69, FGF18, PALMD, AMBP, FGFBP3-AS1, MED15P9, ENSG00000269859, JMJD4, RAB20, C2orf68,
C1orf56, AC022511.1, ENSG00000235595, MIR4450, TOMM6, AC040174.2, PHOSPHO2, MRPL11, RNU6ATAC, BCL2L1-AS1, TRBV28, SLC6A1-AS1, SHOC2, ENSG00000203761, NSMAF, ZBTB24, MIR6790, RPL36AP47, ENSG00000246627, RPL7P17, MRPL24, AP003119.3, HSPA7, TNFRSF1B, RNU6-450P,
LRRC37A17P, COL7A1, NAP1L1, IGLVV-66, NARS1, NT5E, UQCRB, EVA1B, UBTD1, ENSG00000267426, AC135050.1, ENSG00000259461, LOC100506869, ENSG00000280431, SOX6, ELP1, ENSG00000260572, HMGB1, AL355483.1, RNU2-4P, ENSG00000259661, NSL1, ENSG00000272195, DNAJC21, SYN1,
EXOSC4, PLEKHA8P1, ZNF3, LOC101927687, SPACDR, TCEA1, ZNF358, GUCD1, RXRA, AGTPBP1, AL135818.2, PTGFRN, YTHDC2, HDAC4, AC027796.1, LOC101929494, PSMB7, ENSG00000224321, ENSG00000280323, ARHGEF2, RPS10-NUDT3, IL34, AP001007.2, ENSG00000272911, OTX2,
RPL4, FAM151B-DT, COTL1, SEC61G-DT, ENSG00000257489, TNNI2, FAM50B, BNC1, COL11A1, ARRDC1, SORBS1, YWHAB, AC247036.1, TRIM23, IGKC, RUMY1, ENSG00000256552, RNF227, GRIA2, PLCG1, PPP1R21, PPP5D1P, ZFYVE28, LINC03227, GJA3,
CSNK1G3, EIF2AK2, ENSG00000186854, AC084871.1, RAB3D, CHGB, ENSG00000267261, AL031587.2, IVD, DDIAS, TRBV12-4, HSPBP1, S100A16, AC064801.1, PGS1, AP003555.1, UPK3B, NUFIP2, ENSG00000233183, RNA5SP241, WHR1, ACD, PSMC2, B4GALT1, AZGP1,
GLT8D1, SMPD4BP, DNAAF6, NDEL1, AC020907.4, ENSG00000279374, ABHD14B, ENSG00000277108, YWHAE, ENSG00000226435, AL121944.1, TMEM45A, IL1R1, BPESC1, CASKIN1, ENSG00000199815, SLC12A5, PEDS1-UBE2V1, PRKD1, HEYL, ENSG00000233236, MIR3936HG, LGI4, ENSG00000270435, AC009113.2,
AEN, LOC112268431, AP005137.2, SOX14, MAST3, TP53I11, GSTM4, TRIM6, LINC01271, SLC4A3, TTLL6, LINC00868, AC008115.3, KLF2-DT, EIF3J-DT, AC002368.1, ENSG00000279220, PRICKLE2-DT, NKILA, U2AF2, NCBP2L, CCR5AS, CTCFL, ENSG00000267618, ZNF329,
ENSG00000250387, STT3B, LINC00609, GRIP1, ENSG00000234535, NREP, HGF, CERT1, FN3KRP, TMEM187, COA7, ENSG00000276685, MKI67, TMEM185A, CWC25, APCDD1, MIR6720, RNA5SP21, LOXL2, SKP1, CCNA2, MBD3L1, SMG7, ENSG00000230182, RNU6-103P,
LOC100652758, AC006116.6, IGFBP1, TAF12, ZNF57, HOXC10, NKTR, SLC30A1, ENSG00000261793, SRSF10, TGS1, DIAPH2-AS1, CKAP2L, C20orf96, AL050320.1, ENSG00000261202, AL161669.3, BNIP1, ZNF33A, PDIA6, CNTROB, CHCHD2P1, CDK14, ENSG00000228135, PTGES3L-AARSD1,
RNA5SP390, MIR300, ENSG00000279040, SIX3, ST8SIA1, ENSG00000272273, ZSCAN26, COX10, RPP38, MBD4, LOC105375523, KIF5C, AC026358.1, ANGPTL4, ATP8A2, ENSG00000213440, CCDC47, POGLUT3, CLIP3, MIR449C, FIGN, PCGF3-AS2, RASAL2-AS1, PCDHA13, AC005379.1,
MAPK13, ENSG00000283529, GLT8D2, HRH3, AQP3, GARRE1, ELF5, AC024361.3, ENSG00000158482, NPDC1, ZNF582-DT, RMP64, CA5A, AC007448.3, RN7SK, ZNF718, RAD17, MXRA8, RIPK2, PBX2, ENSG00000266959, PSMC4, ENSG00000259943, AC040963.1, SORCS1,
JKAMP, ENSG00000253865, TCTA, CCR7, NCAPH, AR, MIR3922, MYL4, RN7SL363P, PCAT19, MST1R, GTF2IRD2B, BBS1, THSD1, AC145285.3, AC099786.1, APOBEC3H, TMEM30A-DT, EBP, KLK6, ENSG00000259905, OSMR, AC104984.1, ALPP, GPATCH4,
TEX48, SPATA22, LTK, FH, ENSG00000233792, ENSG00000205312, ASTL, MARCHF3, NUPR1, AL390866.1, KDM7A-DT, NCKAP1L, SPRY2, PHF2, CHMP4B, DDX60L, ALDH1A3, ENSG00000251680, MIR378H, ENSG00000253852, H3C5P, ENSG00000256594, TPSG1, LINC00908, ZNF337,
LCP1, BIK, SEZ6L, AL731577.1, XRRA1, KANK1, C2orf78, MTCH1, ENSG00000279584, TMEM184A, PRR35, RPL22L1, KIAA1549, ENSG00000266527, UPK3A, LGR5, CCT3, AC026461.3, NPTX2, MIR5700, PANO1, LINC01109, AC009720.1, NRP1, MIR7155,
AC073957.2, VWA5B2, RBMX, ONECUT2, ABCC11, TOX3, ENSG00000236269, MYO3A, SORL1, SACK1D, AC005606.2, ENSG00000271002, PTK7, AC010973.2, MAP4K5, CARD11-AS1, POLR3E, LOC105373418, CADPS2, G2E3, ASB9, POLG-DT, ZNF334, DPP8, ZNF134,
GIMAP4, ENSG00000277542, LRRC14B, PDE4C, FADS1, TDP1, ENSG00000279368, HECW2-AS1, ABCC3, NOL11P1, ACAT1, SLC25A18, LINC00662, ENSG00000228044, PREP, ENSG00000251003, GNG7, ENSG00000224988, LIMD1, CCER1, AC103691.1, FAM186B, PPP1R1C, TBCEL, CYP1B1,
PWWP3B, VAV1, CMC1, NUP43, MUC6, PGBD4, PXK, LINC01393, SERPINH1, ENSG00000279939, LRP12, LINC01444, ZFTRAF1, ZNF653, OTX1, ZNG1A, AL449423.1, ENSG00000226766, ACTMAP, RNU6-1146P, SNORA23, PLEKHA1, LOC107987014, GRTP1, ACSS3,
TUSC1, BSN, LSM6, FAM89B, SKIC3, MRPL18, AC243829.1, RNU6-1052P, EMC1-AS1, SBF1, WSB2, ENSG00000254099, APRT, LINC01018, AC106791.2, SYDE2, KCTD13, STEAP1B-AS1, CIAO1, SMDT1, FAM204A, PSMB6, LINC02210-CRHR1, ENSG00000235786, RNU6ATAC32P,
ENSG00000226242, LRAT, UQCRC2, RNU6-649P, RLN2, ENSG00000263620, UBXN2B, GPANK1, RAI1, PLXNB2, DLEU7-AS1, ENSG00000261029, ADGRE2, RBBP8, ENSG00000167807, CCDC61, C16orf46-AS1, DCPS, ENSG00000249290, NUP214, ABHD17B, WDR25, RAPGEF4-AS1, NFE4, MIR7976,
SMCO1, STX8, ENSG00000260924, ABCF2, RPS27L, RNA5SP481, CCDC169-SOHLH2, KRT40, PLSCR1, LMAN1, MTCO2P20, DENND1A, RARA-AS1, LINC01703, ZNF219, CARNMT1, GATA3, ARMH4, GTF3A, ZNF154, RNU6-826P, AC022509.3, NKAPP1, BOP1, AL158151.4,
ODAPH, EPN3, ENSG00000271919, ENSG00000279692, ZCCHC17, AC020897.1, CENPUP2, CYB561A3, H2AC12, SBF2, PLAT, NSA2, KRTAP5-3, NEMF, TDRD7, TMEM183A, TMUB1, ENSG00000275871, TET2, ZNF43, STAM, STN1, GOLGA7B, FUCA2, IL5,
IRAG2, MIR99AHG, MIR31HG, MED7, NTAN1P3, SLMAP, LOC124902860, TIGD7, NPR1, C22orf23, ADPRM, AKR1E2, MIR5689HG, BDH2, XRCC5, RIPK4, SLC19A3, PAMR1, PKNOX1, CRAT, MIR3667HG, NEIL1, ENSG00000200084, MIR378C, FLI1,
ANAPC4, AC006058.3, ENSG00000280069, ENSG00000227660, IER5L, ENSG00000271483, CXXC1, ACTL6A, ZNF544, GTF3C3, ENSG00000253049, OLR1, ABO, ACVR1C, LINC00536, AC010729.2, PDCL, LEO1, RNU6-499P, H2BC14, NUP205, ENSG00000262660, RNF168, ISG15, AOX1,
BRD1, DNAH11, ENSG00000234336, SLC26A1, ALDH1A1, ENSG00000267084, SNX11, ANO8, ENSG00000197182, ZBTB9, OXLD1, RANBP6, RNA5SP306, TWIST1, NR2F6, ZNF682, AL080317.1, ITGB6, ENSG00000230185, NUDT16-DT, AC018866.1, LINC01613, PLVAP, RNU6-800P, OBSCN-AS1,
CHDH, ENSG00000255585, RARRES1, METTL8, ENSG00000225787, DDX24, SYAP1, USP36, ADAM7-AS2, ENSG00000256902, EGLN1, RELCH, MCOLN3, MIR3665, NECAB2, LRRC4, OAF, H2AC4, ENSG00000279957, COX5A, RNU6-1106P, PI4KB, ZBTB35, ENSG00000225842, TIAM2,
AP003393.1, LACC1, AFF1, ATP13A3, OOSP1P1, HSD17B7P2, RNU6-430P, AL133230.1, MIR3195, ENSG00000270281, MIR589, RPS23, DIS3L, UBAC1, KCNK4, HAPSTR1, CDA, CNTN6, LINC01978, LOC124904117, KCNJ6, SNORA71D, SPRY4, PGM5, RHOBTB2-AS1,
ENSG00000247735, PPIP5K2, LOC107985020, SDAD1P4, LRR1, CNOT6, MYO5A, SLX9, TELO2, ENSG00000255267, ENSG00000253135, NRK, CSPG4, RBM26-AS1, GFI1, ENSG00000248880, OVOL2, ENSG00000279119, PRKAA2, RPL12P45, CPT1C, PRKCE, AC090360.1, AC025283.2, ERAL1,
PITX2, DARS2, ARHGAP8, IGFL2, ENSG00000257303, ZNF239, ENSG00000280530, FOXO1B, SUDS3, TMEM167B, VPS8, PSME1, OGA, PDE4DIPP6, AL807757.2, BTBD18, FAS, NR2C2AP, MIR2909, SCN7A, SLC19A1, CALHM6, ZNF615, RBM20, PTENP1-AS,
KCNC4-DT, PFN2, ECEL1, SPTLC1, DLEU1-AS1, TGFB1I1, L34079.2, ENSG00000236153, LINC02833, SPTB, ENSG00000267268, DCTN6-DT, PTPRN, ENSG00000275942, ENSG00000250264, SH2D7, TRAPPC2L, SNX5P1, AC018495.1, DPM1, ZNF273, MYO1H, ARID5B, ENSG00000259641, CTTN,
CIC, HTR1B, AL450270.1, ENSG00000227905, CTRL, CNR1, MED31, FAM133B, RPS25P7, AC242988.1, MIR7153, ENSG00000232375, ENSG00000224040, FOCAD, CWF19L1, MED20, AL445685.1, PNRC1-DT, MIR885, RPL7L1, ETV3, TRAPPC4, NTN4, AC107294.1, ZDHHC14,
MXD3, SYTL2, S1PR3, OR6C74, VSIR, TRAV5, TARS1, ENSG00000229273, LOC101927259, ENSG00000223282, ARL11, FXYD3, AL807761.3, ZNF236, WWC2, SERHL2, MIR367, ENSG00000237786, CALHM1, SRP54, AL355076.2, CLBA1, OLA1, EYA2, FGFR3P6,
BLVRA, MTMR11, RNVU1-34, CALCOCO2, SASS6, ENSG00000267799, ENSG00000217027, DHX37, CD2AP, AC011462.3, SNORD60, DNAJB1, PMS2P4, ETFA, SGK2, OLFM3, XBP1, MIR6811, AC006042.1, GRK2, CBFA2T2, ENSG00000228236, ENSG00000226386, LINC01169, GSTCD,
DUSP13B, IGLV1-51, ZDHHC2, PALM, ST8SIA5, ADPGK-AS1, TMSB4X, AC005519.1, NKX6-1, AC092807.3, NAGA, PQBP1, USP24, ECT2, RPL13P12, ENSG00000233313, DNAH1, NUF2, SCARNA2, GCKR, ENSG00000279036, ENSG00000282995, AL137784.2, SPATA13, IFT70A,
NAA50P2, ENSG00000257135, KBTBD7, VWA2, MYOM1, TICAM1, PTP4A2, AL445248.1, PCNT, LONRF1, PHLDA1, RPP30, LCN6, BCL11A, HECTD3, SLITRK4, WDR11-DT, SPON2, ZNF563, GLCCI1, SLC9D1, NDUFB4P8, POC5, EIF1AX, ANP32E,
ENSG00000227775, PES1, RNPEP, MFF-DT, ENSG00000278969, ENSG00000228404, GHSR, ENSG00000279444, ENSG00000279259, AC103724.3, PHLDB3, MRPL33, ULBP3, AL592431.2, HSP90AB1, ZBTB6, AHSG, TTC31, AC006148.1, DRAM2, CEP68, PPA2, CDH13-AS2, ENSG00000259270, POLDIP2,
LSG1, VPS13C, CLDND1, REST, ARL8B, MBNL1, RN7SKP182, STYX, SLC39A14, ZNF521, hsa-mir-423, ANKRD33, IFITM9P, AL359232.1, HINFP, PARD6B, LRP3, GTF3C5, SPACA4, MIRLET7I, MAP4K3-DT, AC013565.3, C6orf52, ENSG00000269019, ENSG00000259334,
LHFPL3-AS1, SNORA50B, RPS5, ENSG00000237655, PRRG3, DUSP4, RNA5SP139, MTCO3P21, CFDP1, BPIFB4, CLCN4, ZMYND11, PLOD3, ENSG00000226229, MYDGF, RHOBTB3, DHX9, ELK1, CYP2F1, POLD2, ENSG00000280110, SDHAP2, SPEN-AS1, LMTK3, SIDT1,
DLEC1, ALDH1L1, AC005256.1, TAPT1-AS1, PDCD6IP, CTPS1, ENSG00000234689, ACTR3, DGKH, AC092447.8, EBPL, ATG4A, MYCBP2, ENSG00000279859, LOH12CR2, TIMM21, ZNF433-AS1, TUBG2, SMC5, ENSG00000271874, CFAP95, MRPL4, MAGED1, MTND2P40, OCEL1,
KLHL3, MRPL42, ADGRL3, FAM135A, DNAAF9, ZHX1-C8orf76, RBM17, ENSG00000273677, AL031733.2, PAQR9-AS1, ATF1, STX11, AL161668.4, RNA5SP19, AC245060.5, ZIC5, SUCLG2-DT, ENSG00000244619, CNIH3-AS2, DNASE1, NCOA2, Z97652.1, ENSG00000216523, PRSS59P, TRIM63,
MIR4493, RN7SKP276, ENSG00000260213, AMPD2, EIF4G3, PLPPR2, ENSG00000231856, LOC105370792, FBLN7, AL133396.2, AC012150.1, LOC124904411, ISM2, PPIA, EFS, AC090739.1, SPOCK3, ZNF182, ENSG00000248227, MAN2A1, PPP1CB, GRIN1, ENSG00000240524, OR13C6P, NIFK-AS1,
ZNF423, AC008895.1, CARHSP1, ZBED3-AS1, MLF1, AL499627.2, PRKCI, GPA33, AL161756.1, FDPS, AC104237.2, AC243585.2, SPATA2, ADCY10P1, AC018521.7, TPSP2, DRAM1, ENSG00000258325, GUCY1A2, ATP2B3, MCM3AP, DPF1, SIGMAR1, SPMIP4, CADM2,
ENSG00000204352, LMO1, SLC25A43, SERGEF, P4HA2, AQP6, AIDA, PEA15, TBC1D22A, CCDC50, ENSG00000259498, SNAPC3, ZFC3H1, BIRC6, USP21, PRR32, NDE1, AL133481.1, SNORA74B, ST6GALNAC4, CLCN3, IFITM3P2, PRPH, DGKE, MAP3K9,
HNRNPH3, YAF2, SERPINA11, ENSG00000255507, ENSG00000257865, NRXN2, GATA4, TCTN3, SLC35B2, TMEM123, AC002550.1, MRPS2, ADAMTSL4, SYCP2L, FAM27C, ENSG00000237053, SELENOO, PARL, DKKL1, ENSG00000214265, DNASE2, FAM81A, APH1A, RNU6-541P, NCKIPSD,
SLC27A6, MIR302D, KANSL1L, DMRTA2, MMADHC, ZNF175, BBX, LRMDA, ENSG00000254554, CDKN2B, ALDH2, SPATA31D1, ENSG00000255397, ACOXL, PARD6A, RNU6-926P, AL391497.1, ENSG00000141979, MED9, DPRX, DGCR2, PAPLN, ENSG00000267335, DPP10-AS1, RHBDL1,
GTF2F2P2, LOC124900259, PTPN9, RAB35-AS1, LCMT1-AS2, ENSG00000213763, TMEM181, XPNPEP3, ATP2A3, MUCL1, MIR1302-4, WDR36, CYB561D1, ZNF37BP, PLD4, AC005042.2, ALAS1, GABRA2, PKMYT1, MAL2, IRAK1BP1, AL049612.1, LGALS2, BRD8, FMNL2,
STXBP1, AL138760.1, AC005586.2, DAAM2-AS1, TPPP3, MAD2L1, ACTR1B, AL161640.1, LINC02539, AP001062.2, SPACA5, ENSG00000241134, ENSG00000205056, NT5C1A, PTS, EDAR, DTX1, WDR54, ENSG00000186369, ENSG00000152926, DNAH8, SEC61A2, ENSG00000260272, SLC15A3, ENSG00000272346,
SUMO2P13, ENSG00000233108, RILPL2, ESAM, CRYGC, COPZ2, PTDSS1, DNAH7, MYOM2, FAAH2, UGT2A3, CIPC, TSHR, DENND3-AS1, LINC00486, TANC1, BMPR1B, ENSG00000224727, HGFAC, CLTA, HDGFL2, TNFRSF8, RPL24P6, ERI1, RNU6-1248P,
ENSG00000225505, ENSG00000254233, ZBTB11, HMX2, AC068205.1, COPZ1, GNB2, ENSG00000273537, TCEAL3, LINC02168, ZNF665, TEX9, TAF1C, DPF2, MARCHF2, PCDH1, RBPMS, ENSG00000244561, BAZ1B, PPAN-P2RY11, ZEB1-AS1, CTAGE7P, C11orf40, SOX2, LDLRAP1,
ENSG00000220730, ENSG00000253133, ENSG00000251182, TMEM128, PCNX4, TMEM114, NR3C2, AK1, SNX30-DT, HINT2, AL031123.2, SATB2, MIR4268, ENSG00000273269, C4orf33, EFNA4, CDIPTOSP, USP43, MST1L, DZIP1L, PENK, ENSG00000227236, OAS3, SRRM1, HAUS2,
LOC102724479, AL109976.1, CRX, MT-ND6, AC092265.1, CCDC60, VWA3B, ZNF511-PRAP1, CD59, SMARCA4, B3GAT1, POGK, AC020922.4, ZNF71, RASSF3-AS1, NET1, MRPS16, SVEP1, HYMAI, PTGDR, CUTC, Z94721.1, LINC02325, AP003027.1, ENSG00000248711,
MIB1, TSNAX, SLC1A6, PAFAH1B3, GTF2H5, GPS2, SCN5A, PNPLA8, ALG14, MYADM, MCM3AP-AS1, VLDLR, TIMM23B, ENSG00000226767, BASP1, AC013546.1, RAB17-DT, FHIP2B, ARHGAP6, LRIF1, PRRC2B, ENSG00000261349, NME3, CLN5, MAD1L1,
THAP6, CDC50A, GABARAPL1, ENSG00000271029, RNU2-41P, CASP14, LOC124902453, ENSG00000253329, STIM1, RNU6-529P, ZWILCH, WFDC8, ENSG00000282728, DNAJB6P8, RAB5B, ENSG00000257622, LILRB5, PAK5, AP1G1, YWHAZ, ZBTB44, LINC00853, ISOC1, SDR16C5, ENSG00000270876,
DHRS4L1, ALDH3B2, RNU6-1160P, TET3, ATG9B, CHRM3-AS1, H2BC21, LINC00941, ENSG00000248235, PGM3, EXOC5, ETFB, CCNG1, ENSG00000276576, IL17C, LOC105377155, MAT2A, SMIM13, DCLRE1C, NSUN2, UXS1, AL355472.2, ENSG00000279428, S100A4, RN7SL521P,
AP003465.2, NRAV, RBPMS2, AC019131.1, AC106864.1, RPS2P17, KPNA1, TARBP1, ZNF805, NUDC, BCAN-AS2, BTBD17, AFP, AK2, RN7SL704P, CCT8, PNISR, ID2, TRIM4, CRKL, SLC38A7, CD247, TNFRSF10A-DT, WBP1, AL139246.5,
C18orf54, DSC3, MT-CYB, RNASEK, CRB2, ING4, DNMBP, COLCA1, LOC105373496, ENSG00000215105, TAFA2, AL161716.1, ENSG00000282840, KRTAP9-1, DSTYK, FILIP1L, SSBP4, PAPOLG, NDUFA5P3, UBASH3A, ENSG00000228248, AL161785.2, LINC02366, ZNF560, RTTN,
TMC5-AS1, FAM117A, ENSG00000272446, ENSG00000235501, TNFRSF18, NDUFA6-DT, LINC03064, NCKAP5, PEX26, NREPP1, ANK1, EML3, MIR759, B3GLCT, GTF2IP22, N4BP2L2, WNT4, AC011477.2, KLHL13, AP001189.4, ENSG00000271631, ENSA, PPBPP2, UBAP1L, ENSG00000224358,
CTDSPL, SRM, ENSG00000204529, MYO1D, C1QL3, AC012366.1, LINC02243, FKBP14, HSPBAP1, TMEM200C, SNCA, DIP2C, ART4, ENSG00000244065, LINC02171, AL136172.1, AC025287.3, ENSG00000226819, MIR3188, ZNF133, ZNF484, HEXD, AC093871.1, LINC01267, SOCS4,
ENSG00000220412, GET4, ENSG00000229931, MAP1LC3B, AC004466.2, CYP1A1, STAMBP, CKAP4, AL390860.1, ENSG00000261606, TRIM69, HYI, TSNARE1, LXN, EEF1A1P23, ENSG00000260641, TAX1BP1-AS1, MTMR7, ENSG00000259474, MIR3180-4, BRAT1, SPATA6, COX7B, KANSL2, HFM1,
TEX10, RNU6-369P, HCFC1-AS1, PLD2, HMGCL, INO80D, LINC02471, CUL7, FLT1, ZNF428, SSR1, BAIAP2L2, TRIAP1, ANKRD49P2, LINC01456, MIR4662A, PTGDS, YIPF4, LINC00237, MIR638, ZCWPW1, LINC02985, ENSG00000235924, HNRNPM, RPL17P44,
ENSG00000270604, GNAO1, C1orf174, HS6ST3, ENSG00000280987, AC039056.1, LRRTM3, SCARA3, SPMIP8, RASGEF1C, TEN1-CDK3, ENSG00000274547, ZNF585B, CELA3B, SURF1, ENSG00000259687, AC026124.1, LOC375196, CASC2, LEPROT, AC117394.2, ENSG00000257953, ENSG00000236208, PDF, FOXRED2,
ZNF512, AC024909.1, P2RY2, APOOL, LRRN3, ERCC6L, LOC100132078, ENSG00000283620, WIPF3, CAPNS1, RBL2, HLA-DOB, RP1L1, RN7SKP132, TSR2, ZNF280C, CDC42SE1, TNFSF14, ENSG00000237158, TDRP, ENSG00000263370, HOXD9, AC103925.1, MBL1P, TROAP
